Organism: Caenorhabditis elegans
Source: Gene Ontology annotations
Aspect: molecular function
Evidence codes: IEA electronic annotation; ISS sequence or structural similarity

Genes annotated directly (1):
- polq-1: enables, ISS; IEA

Genes annotated directly: enables, IEA (7):
polk-1, rev-3, trt-1, pold-1, pola-1, pold-2, pole-1

Further genes annotated to more specific terms (5):
- C25F9.2
- R04F11.3
- rev-1 (DNA repair protein REV1)
- polh-1
- polg-1

GO term: DNA polymerase activity
Catalysis of the reaction: a 2'-deoxyribonucleoside 5'-triphosphate + DNA(n) = diphosphate + DNA(n+1).
Identifier: GO:0034061
Parent terms: is a nucleotidyltransferase activity; is a catalytic activity, acting on DNA
Child terms with annotated genes: DNA-directed DNA polymerase activity (13); RNA-directed DNA polymerase activity (1)
